Organism: Pseudomonas aeruginosa PAO1
Source: Gene Ontology annotations
Aspect: biological process
Evidence codes: IEA electronic annotation

Genes annotated directly (1):
- putP (sodium/proline symporter PutP): involved in, IEA

Further genes annotated to more specific terms (1):
- PA5530 (MFS dicarboxylate transporter)

GO term: proline transmembrane transport
The directed movement of proline, pyrrolidine-2-carboxylic acid, across a membrane by means of some agent such as a transporter or pore.
Identifier: GO:0035524
Synonyms: proline membrane transport
Parent terms: is a amino acid transmembrane transport; is a nitrogen compound transport; is a carboxylic acid transmembrane transport
Child terms with annotated genes: proline import across plasma membrane (1)
